Anorectal Malformations
Mus musculus, Rat Genome Database disease ontology annotations

Congenital defects in the anus and the rectum often involving the urinary and genital tracts.

Identifier: DOID:9001471
Synonyms: anorectal anomalies; anorectal anomaly; anorectal atresia; anorectal atresias; anorectal malformation; anorectal stenoses
Parent terms: is a Digestive System Abnormalities
Child terms with annotated genes: imperforate anus (51); Persistent Cloaca (1)
Evidence codes: IEP expression pattern; IMP mutant phenotype; ISO sequence orthology

Genes annotated directly (18):
- Pepd (peptidase D): ISO from ClinVar
- Gli3 (GLI-Kruppel family member GLI3): ISO PMID:25213187; ISO PMID:27079746
- Pcsk5 (proprotein convertase subtilisin/kexin type 5): IEP PMID:21480163
- Gli2 (GLI-Kruppel family member GLI2): IMP PMID:11485934; ISO PMID:20146882; ISO PMID:25213187
- Bmp4 (bone morphogenetic protein 4): ISO PMID:17161201; ISO PMID:22027561 | severity, ISO PMID:20146882
- Hoxd13 (homeobox D13): ISO PMID:17161201; ISO PMID:27079746
- Ankrd11 (ankyrin repeat domain 11): ISO from ClinVar PMID:28449295
- Ash1l (ASH1 like histone lysine methyltransferase): ISO from ClinVar PMID:25741868
- Ar (androgen receptor): ISO from ClinVar PMID:20305676
- Hoxa13 (homeobox A13): ISO PMID:17161201; ISO PMID:27079746
- Tcf20 (transcription factor 20): ISO from ClinVar PMID:25741868
- Ephb2 (Eph receptor B2): ISO PMID:19302865
- Shh (sonic hedgehog signaling molecule): ISO PMID:17161201; ISO PMID:25148746 | severity, ISO PMID:20146882
- Gdnf (glial cell line derived neurotrophic factor): ISO PMID:23334620
- Cdx2 (caudal type homeobox 2): ISO from ClinVar PMID:25741868
- Erf (Ets2 repressor factor): ISO from ClinVar
- Fgfr2 (fibroblast growth factor receptor 2): ISO PMID:26514922
- Mnx1 (motor neuron and pancreas homeobox 1): ISO from ClinVar PMID:25741868

Further genes annotated to more specific terms (45):
Map4k4, Tubb4a, Med13, Dync2h1, Rad51, Ubr1, Fn1, Pten, Tbc1d32, Chd4, Loxhd1, Cdh23, Fancb, Rhoa, Shank1, Taf1, Cep120, Trap1, Amer1, Qsox1, Tbx6, Med12, Robo1, Sall4, Foxf1,
Pign, Cplane2, Sall1, Zic3, Dnhd1, Flna, Ctnnb1, Alx4, Tmem208, Cask, Cul9, Txnl4a, Hdac8, Fat4, Myh14, Recql4, Ift172, Baz1a, Dact1, Kmt2d
